Organism: Rattus norvegicus
Source: Rat Genome Database disease ontology annotations
Evidence codes: ISO sequence orthology

Genes annotated directly (1):
- Mir499a (microRNA 499a): severity, ISO PMID:29108839

Disease: diabetic autonomic neuropathy
Identifier: DOID:11503
Synonyms: diabetic autonomic neuropathies
Parent terms: is a autonomic neuropathy; is a diabetic neuropathy
